Organism: Homo sapiens
Source: Harmonizome dataset GeneRIF Biological Term Annotations
Set type: biological term
Association: gene-biological term associations from literature-supported statements describing functions of genes
Measurement: association by literature curation

Genes (173):
ABCA1, ABCC1, ABCC4, ABHD5, ACP2, ACSL4, ADAMTS13, ADIPOQ, AFP, AGL, ANGPTL4, AP3B1, APOA1, APOA5, ATP7B, BMP4, BTD, C3, C5AR2, CADPS2, CALY, CAV1, CCAR2, CCL5, CCN2,
CD34, CD40LG, CEACAM5, CETP, CHGA, CHGB, CIDEC, CLN3, CLN6, COMMD1, COMT, COX17, COX17P1, CPT1A, CRP, CTBP1, CX3CL1, CXCL12, CXCL2, CXCL8, CXCR4, DDX6, DGAT1, DNAAF4, EGFR,
ERBB2, ETFDH, F2, F8, FASN, FGB, FGF2, FGG, FTL, FXN, G6PC1, G6PC2, G6PC3, GAA, GBA1, GBA2, GBE1, GDF15, GH1, GLA, GRP, GSTP1, GUSB, GYG1, GYS1,
HAMP, HEXB, HFE, HGF, HIF1A, HILPDA, HP, HSPA1A, IGK, IGL, KDM1A, LAMP2, LEP, LIPA, LNPEP, LPIN1, LPL, LRAT, MCOLN1, MLN, MMP14, MPO, MTHFR, MUC16, MYBPC3,
MYH7, NAGLU, NFATC1, NGB, NOS3, NPC1, NPC2, NUCB1, OSBPL11, OSBPL8, PDCD6IP, PHKG2, PINK1, PLA2G4C, PLAT, PLAUR, PLIN2, PLIN3, PNPLA2, PPARA, PPARD, PPARG, PPP1R3A, PPP3R1, PPT1,
PRKAG2, PRKCI, PRKCZ, PRLR, PRNP, PSAP, PYGL, RAB11FIP1, RAB3B, RAB4A, RBCK1, RETN, RGN, RGR, RNASET2, RRP8, SCARB1, SCARB2, SCD, SELP, SERTAD2, SGK1, SGK3, SLC17A5, SLC17A9,
SLC18A2, SLC2A4, SLC30A8, SLC37A4, SLC6A4, SLC6A8, SMPD1, SNCA, SORT1, SREBF1, STARD3NL, STEAP3, TFE3, TFRC, TGFB1, TNF, TPP1, UBIAD1, UCHL1, USP7, VWF, WWC1, YWHAB

Set: storage
Any process in which a cell, substance or cellular entity, such as a protein complex or organelle, is maintained in a location and prevented from moving elsewhere. (Gene Ontology, GO_0051235)
